positive regulation of stress-activated MAPK cascade
Homo sapiens, Gene Ontology annotations

Any process that activates or increases the frequency, rate or extent of signal transduction mediated by the stress-activated MAPK cascade.

Identifier: GO:0032874
Synonyms: positive regulation of p38 MAPK signaling; positive regulation of p38 MAPK signalling; positive regulation of stress-activated MAPK signaling pathway; positive regulation of stress-activated MAPK signalling pathway; positive regulation of stress-activated MAPKKK cascade; positive regulation of stress-activated MAPKKK signaling pathway
Parent terms: is a regulation of stress-activated MAPK cascade; is a positive regulation of MAPK cascade; is a positive regulation of stress-activated protein kinase signaling cascade
Regulates: positively regulates stress-activated MAPK cascade
Aspect: biological process
Evidence codes: IBA biological aspect of ancestor; IDA direct assay; IEA electronic annotation; IMP mutant phenotype; ISS sequence or structural similarity

Genes annotated directly (18):
- ARL6IP5 (ARF like GTPase 6 interacting protein 5): involved in, IMP (happens during apoptotic process) PMID:18387645
- CARD9 (caspase recruitment domain family member 9): acts upstream of or within, IDA PMID:17187069 | involved in, ISS
- EIF2AK2 (eukaryotic translation initiation factor 2 alpha kinase 2): involved in, ISS; IEA
- IGFBP6 (insulin like growth factor binding protein 6): involved in, IDA PMID:24003225
- IL26 (interleukin 26): involved in, IDA PMID:18483078
- INAVA (innate immunity activator): involved in, IMP PMID:28436939
- KLHDC10 (kelch domain containing 10): involved in, IBA
- MAPK8IP2 (mitogen-activated protein kinase 8 interacting protein 2): involved in, IEA
- MID1 (midline 1): involved in, IMP PMID:17438131
- NOD2 (nucleotide binding oligomerization domain containing 2): acts upstream of or within, IDA PMID:17187069
- PDCD10 (programmed cell death 10): involved in, IDA (part of intrinsic apoptotic signaling pathway in response to hydrogen peroxide) PMID:22652780
- SCIMP (SLP adaptor and CSK interacting membrane protein): involved in, ISS; IEA
- SEMA4C (semaphorin 4C): involved in, IDA PMID:17498836
- STK25 (serine/threonine kinase 25): involved in, IDA (part of intrinsic apoptotic signaling pathway in response to hydrogen peroxide) PMID:22652780
- TAOK1 (TAO kinase 1): involved in, IMP PMID:17396146; IBA; IEA
- TAOK2 (TAO kinase 2): involved in, IMP PMID:17396146; IBA; IEA
- TAOK3 (TAO kinase 3): involved in, IMP PMID:17396146; IEA
- TGFB2 (transforming growth factor beta 2): involved in, IDA PMID:17192487
